microRNA set: embryonic placenta development
Species: Homo sapiens
Database: miEAA, miRPathDB GO Biological process mature

microRNAs (20):
hsa-miR-34a-5p hsa-miR-339-3p hsa-miR-126-3p hsa-miR-133a-5p hsa-miR-199a-5p hsa-miR-138-5p hsa-miR-451a hsa-miR-22-3p hsa-miR-125b-5p hsa-miR-604 hsa-miR-378a-3p hsa-miR-128-3p hsa-miR-429 hsa-miR-494-3p hsa-miR-9-3p hsa-miR-223-3p hsa-miR-199b-5p hsa-miR-133b hsa-miR-27a-3p hsa-miR-625-3p
